Organism: Arabidopsis thaliana
Source: AGRIS AtRegNet (part 2 of 2)

DAP-seq targets, PMID 27203113, continued:
AT4G20880, AT4G20920, AT4G20980, AT4G21437, AT4G21705, AT4G21770, AT4G21820, AT4G21903, AT4G21926, AT4G21970, AT4G22030, AT4G22240, AT4G22250, AT4G22290, AT4G22530, AT4G22580, AT4G22592, AT4G22620, AT4G22770, AT4G22810, AT4G22940, AT4G23030, AT4G23350, AT4G23420, AT4G23500,
AT4G23530, AT4G23540, AT4G23670, AT4G23680, AT4G23720, AT4G23820, AT4G23882, AT4G23950, AT4G24050, AT4G24130, AT4G24550, AT4G24730, AT4G24780, AT4G24790, AT4G24805, AT4G24840, AT4G24920, AT4G25070, AT4G25090, AT4G25160, AT4G25260, AT4G25410, AT4G25610, AT4G25710, AT4G25835,
AT4G26095, AT4G26120, AT4G26180, AT4G26310, AT4G26380, AT4G26390, AT4G26470, AT4G26540, AT4G26820, AT4G26830, AT4G26880, AT4G27050, AT4G27190, AT4G27250, AT4G27290, AT4G27480, AT4G27585, AT4G27610, AT4G27810, AT4G27870, AT4G27875, AT4G28030, AT4G28170, AT4G28240, AT4G28290,
AT4G28310, AT4G28330, AT4G28400, AT4G28480, AT4G28652, AT4G28811, AT4G28815, AT4G28890, AT4G29070, AT4G29100, AT4G29103, AT4G29240, AT4G29260, AT4G29276, AT4G29281, AT4G29390, AT4G29440, AT4G29690, AT4G29770, AT4G29790, AT4G30010, AT4G30030, AT4G30097, AT4G30150, AT4G30230,
AT4G30260, AT4G30350, AT4G30450, AT4G30540, AT4G30620, AT4G30690, AT4G30840, AT4G30900, AT4G31010, AT4G31030, AT4G31080, AT4G31250, AT4G31340, AT4G31350, AT4G31520, AT4G31680, AT4G31890, AT4G32060, AT4G32140, AT4G32160, AT4G32250, AT4G32285, AT4G32290, AT4G32350, AT4G32470,
AT4G32640, AT4G32680, AT4G32765, AT4G32920, AT4G32990, AT4G33040, AT4G33060, AT4G33150, AT4G33400, AT4G33467, AT4G33480, AT4G33550, AT4G33590, AT4G33660, AT4G33690, AT4G33720, AT4G33770, AT4G33810, AT4G33890, AT4G33920, AT4G34090, AT4G34215, AT4G34320, AT4G34330, AT4G34450,
AT4G34500, AT4G34540, AT4G34750, AT4G34760, AT4G34770, AT4G34880, AT4G34950, AT4G34975, AT4G35030, AT4G35080, AT4G35110, AT4G35150, AT4G35160, AT4G35220, AT4G35240, AT4G35320, AT4G35530, AT4G35670, AT4G35940, AT4G35980, AT4G36010, AT4G36032, AT4G36130, AT4G36140, AT4G36150,
AT4G36180, AT4G36210, AT4G36230, AT4G36270, AT4G36610, AT4G36640, AT4G36660, AT4G36680, AT4G36750, AT4G36770, AT4G36790, AT4G36970, AT4G36988, AT4G37020, AT4G37520, AT4G37690, AT4G37820, AT4G37895, AT4G38040, AT4G38070, AT4G38200, AT4G38540, AT4G38552, AT4G38660, AT4G38690,
AT4G38870, AT4G38890, AT4G39050, AT4G39270, AT4G39570, AT4G39610, AT4G39670, AT4G39690, AT4G39720, AT4G39753, AT4G39756, AT4G39795, AT4G39820, AT4G39830, AT4G40042, AT4G40070, AT4G40080, AT5G01030, AT5G01050, AT5G01070, AT5G01090, AT5G01160, AT5G01170, AT5G01175, AT5G01210,
AT5G01215, AT5G01225, AT5G01260, AT5G01280, AT5G01420, AT5G01460, AT5G01470, AT5G01542, AT5G01715, AT5G01732, AT5G01750, AT5G01780, AT5G01790, AT5G01890, AT5G01950, AT5G02025, AT5G02060, AT5G02080, AT5G02170, AT5G02230, AT5G02420, AT5G02530, AT5G02590, AT5G02640, AT5G02740,
AT5G02830, AT5G02850, AT5G02870, AT5G02890, AT5G02970, AT5G02980, AT5G03000, AT5G03020, AT5G03140, AT5G03310, AT5G03330, AT5G03370, AT5G03377, AT5G03435, AT5G03610, AT5G03660, AT5G03668, AT5G03700, AT5G03795, AT5G03837, AT5G03900, AT5G03905, AT5G03930, AT5G03980, AT5G04160,
AT5G04170, AT5G04238, AT5G04250, AT5G04310, AT5G04320, AT5G04780, AT5G04970, AT5G05020, AT5G05090, AT5G05140, AT5G05210, AT5G05300, AT5G05330, AT5G05435, AT5G05657, AT5G05800, AT5G05840, AT5G05990, AT5G06210, AT5G06220, AT5G06350, AT5G06380, AT5G06400, AT5G06490, AT5G06520,
AT5G06570, AT5G06700, AT5G06750, AT5G07090, AT5G07580, AT5G07600, AT5G07640, AT5G07730, AT5G07770, AT5G08139, AT5G08230, AT5G08300, AT5G08320, AT5G08390, AT5G08400, AT5G08510, AT5G09380, AT5G09430, AT5G09450, AT5G09560, AT5G09580, AT5G09620, AT5G09760, AT5G09795, AT5G09850,
AT5G09890, AT5G10020, AT5G10410, AT5G10530, AT5G10590, AT5G10710, AT5G10750, AT5G10760, AT5G10820, AT5G10900, AT5G10946, AT5G10980, AT5G10990, AT5G11070, AT5G11130, AT5G11310, AT5G11370, AT5G11410, AT5G11550, AT5G11610, AT5G11620, AT5G11650, AT5G11720, AT5G11830, AT5G11840,
AT5G11850, AT5G11940, AT5G11970, AT5G12010, AT5G12043, AT5G12070, AT5G12100, AT5G12120, AT5G12280, AT5G12300, AT5G12850, AT5G12890, AT5G12940, AT5G13100, AT5G13181, AT5G13250, AT5G13340, AT5G13380, AT5G13410, AT5G13548, AT5G13655, AT5G13720, AT5G13830, AT5G13940, AT5G13970,
AT5G14030, AT5G14160, AT5G14230, AT5G14260, AT5G14370, AT5G14480, AT5G14840, AT5G14850, AT5G14860, AT5G14900, AT5G14940, AT5G14980, AT5G15080, AT5G15400, AT5G15500, AT5G15510, AT5G15570, AT5G16090, AT5G16120, AT5G16235, AT5G16300, AT5G16340, AT5G16360, AT5G16420, AT5G16500,
AT5G16590, AT5G16640, AT5G16740, AT5G16990, AT5G17000, AT5G17070, AT5G17360, AT5G17380, AT5G17390, AT5G17500, AT5G17540, AT5G17670, AT5G17720, AT5G17980, AT5G18210, AT5G18220, AT5G18310, AT5G18350, AT5G18430, AT5G18450, AT5G18460, AT5G18525, AT5G18550, AT5G18610, AT5G18630,
AT5G18661, AT5G18750, AT5G18770, AT5G18780, AT5G18850, AT5G18910, AT5G18940, AT5G18970, AT5G19060, AT5G19070, AT5G19090, AT5G19110, AT5G19120, AT5G19250, AT5G19540, AT5G19640, AT5G20080, AT5G20090, AT5G20181, AT5G20225, AT5G20670, AT5G20790, AT5G20820, AT5G20870, AT5G20890,
AT5G20970, AT5G21050, AT5G21105, AT5G21110, AT5G21130, AT5G21280, AT5G21970, AT5G22070, AT5G22120, AT5G22180, AT5G22190, AT5G22470, AT5G22490, AT5G22560, AT5G22610, AT5G22840, AT5G22850, AT5G23100, AT5G23160, AT5G23170, AT5G23250, AT5G23380, AT5G23430, AT5G23680, AT5G23820,
AT5G23850, AT5G23890, AT5G24000, AT5G24070, AT5G24100, AT5G24155, AT5G24165, AT5G24170, AT5G24220, AT5G24318, AT5G24430, AT5G24450, AT5G24460, AT5G24570, AT5G24650, AT5G24740, AT5G24790, AT5G25265, AT5G25280, AT5G25340, AT5G25410, AT5G25422, AT5G25430, AT5G25440, AT5G25450,
AT5G25475, AT5G25590, AT5G25600, AT5G25930, AT5G26080, AT5G26090, AT5G26180, AT5G26220, AT5G26250, AT5G26600, AT5G26617, AT5G26622, AT5G26680, AT5G26790, AT5G27510, AT5G27690, AT5G27771, AT5G27920, AT5G27990, AT5G28150, AT5G28200, AT5G28210, AT5G28237, AT5G28300, AT5G28523,
AT5G28622, AT5G29560, AT5G29577, AT5G31804, AT5G33280, AT5G33350, AT5G33365, AT5G33370, AT5G33382, AT5G34780, AT5G34849, AT5G35100, AT5G35110, AT5G35180, AT5G35430, AT5G35660, AT5G35736, AT5G35760, AT5G35880, AT5G36210, AT5G37130, AT5G37270, AT5G37360, AT5G37442, AT5G37490,
AT5G37530, AT5G37540, AT5G37950, AT5G38020, AT5G38030, AT5G38210, AT5G38212, AT5G38220, AT5G38240, AT5G38300, AT5G38310, AT5G38344, AT5G38393, AT5G38590, AT5G38640, AT5G38710, AT5G38990, AT5G39000, AT5G39095, AT5G39250, AT5G39350, AT5G39450, AT5G39570, AT5G39861, AT5G39890,
AT5G40155, AT5G40250, AT5G40270, AT5G40310, AT5G40460, AT5G40620, AT5G40630, AT5G40640, AT5G40710, AT5G40720, AT5G40790, AT5G40800, AT5G40880, AT5G40900, AT5G41130, AT5G41170, AT5G41190, AT5G41270, AT5G41420, AT5G41460, AT5G41580, AT5G41590, AT5G41620, AT5G41800, AT5G41850,
AT5G42050, AT5G42140, AT5G42210, AT5G42250, AT5G42290, AT5G42370, AT5G42440, AT5G42505, AT5G42560, AT5G42591, AT5G42960, AT5G43066, AT5G43100, AT5G43260, AT5G43535, AT5G43560, AT5G43590, AT5G44060, AT5G44080, AT5G44230, AT5G44260, AT5G44320, AT5G44360, AT5G44400, AT5G44410,
AT5G44417, AT5G44530, AT5G44540, AT5G44550, AT5G44565, AT5G44569, AT5G44960, AT5G45085, AT5G45170, AT5G45190, AT5G45280, AT5G45428, AT5G45530, AT5G45840, AT5G45880, AT5G45920, AT5G45990, AT5G46000, AT5G46040, AT5G46170, AT5G46230, AT5G46300, AT5G46520, AT5G46595, AT5G46640,
AT5G46890, AT5G46940, AT5G46950, AT5G47000, AT5G47050, AT5G47060, AT5G47090, AT5G47380, AT5G47455, AT5G47530, AT5G47540, AT5G47550, AT5G47660, AT5G47710, AT5G47800, AT5G48020, AT5G48130, AT5G48270, AT5G48500, AT5G48510, AT5G48560, AT5G48657, AT5G49120, AT5G49138, AT5G49200,
AT5G49280, AT5G49320, AT5G49525, AT5G49560, AT5G49665, AT5G49680, AT5G49690, AT5G49700, AT5G49710, AT5G49760, AT5G49920, AT5G50070, AT5G50136, AT5G50150, AT5G50360, AT5G50410, AT5G50450, AT5G50830, AT5G50900, AT5G50915, AT5G51190, AT5G51260, AT5G51380, AT5G51770, AT5G51795,
AT5G51800, AT5G51900, AT5G51930, AT5G51950, AT5G52020, AT5G52030, AT5G52190, AT5G52410, AT5G52420, AT5G52610, AT5G52700, AT5G52840, AT5G52880, AT5G53030, AT5G53050, AT5G53110, AT5G53220, AT5G53270, AT5G53310, AT5G53451, AT5G53540, AT5G53570, AT5G53588, AT5G53590, AT5G53620,
AT5G53650, AT5G53770, AT5G53800, AT5G53810, AT5G53820, AT5G53850, AT5G53940, AT5G53960, AT5G54000, AT5G54100, AT5G54130, AT5G54210, AT5G54240, AT5G54300, AT5G54365, AT5G54400, AT5G54520, AT5G54660, AT5G54860, AT5G54865, AT5G55040, AT5G55050, AT5G55110, AT5G55180, AT5G55210,
AT5G55370, AT5G55420, AT5G55440, AT5G55507, AT5G55580, AT5G55800, AT5G55893, AT5G55950, AT5G56040, AT5G56160, AT5G56310, AT5G56800, AT5G56840, AT5G56960, AT5G57080, AT5G57120, AT5G57150, AT5G57170, AT5G57181, AT5G57345, AT5G57370, AT5G57580, AT5G57610, AT5G57700, AT5G57710,
AT5G57720, AT5G58000, AT5G58510, AT5G58520, AT5G58575, AT5G58660, AT5G58720, AT5G58900, AT5G58930, AT5G58980, AT5G59000, AT5G59020, AT5G59055, AT5G59060, AT5G59130, AT5G59190, AT5G59270, AT5G59500, AT5G59530, AT5G59650, AT5G59660, AT5G59945, AT5G59970, AT5G59990, AT5G60000,
AT5G60010, AT5G60030, AT5G60050, AT5G60060, AT5G60270, AT5G60330, AT5G60430, AT5G60520, AT5G60580, AT5G60590, AT5G60630, AT5G60670, AT5G60680, AT5G60710, AT5G60720, AT5G60930, AT5G61100, AT5G61290, AT5G61340, AT5G61350, AT5G61360, AT5G61370, AT5G61520, AT5G61540, AT5G61560,
AT5G61620, AT5G61750, AT5G61970, AT5G61990, AT5G62150, AT5G62460, AT5G62580, AT5G62620, AT5G62627, AT5G62650, AT5G62720, AT5G62730, AT5G62770, AT5G63080, AT5G63130, AT5G63180, AT5G63350, AT5G63370, AT5G63390, AT5G63630, AT5G63700, AT5G63930, AT5G63960, AT5G64090, AT5G64230,
AT5G64250, AT5G64320, AT5G64430, AT5G64480, AT5G64541, AT5G64572, AT5G64680, AT5G64690, AT5G64790, AT5G65100, AT5G65130, AT5G65207, AT5G65250, AT5G65305, AT5G65370, AT5G65380, AT5G65445, AT5G65470, AT5G65520, AT5G65560, AT5G65570, AT5G65590, AT5G65650, AT5G65660, AT5G65860,
AT5G65925, AT5G66005, AT5G66070, AT5G66120, AT5G66180, AT5G66440, AT5G66470, AT5G66558, AT5G66580, AT5G66590, AT5G66720, AT5G66770, AT5G66790, AT5G66810, AT5G66820, AT5G66860, AT5G66900, AT5G66940, AT5G66950, AT5G67170, AT5G67200, AT5G67290, AT5G67350, AT5G67411, AT5G67430,
AT5G67455, AT5G67460, AT5G67540, AT5MAT, ATAF1, ATBETAFRUCT4, ATBRXL2, ATCHX1, ATCHX13, ATDUF1, ATE2F2, ATG12A, ATG8B, ATG8H, ATGA2OX1, ATGRIP, ATHB13, ATI1, ATI2, AtIPCS2, ATL2, ATL43, ATL5, ATL6, ATL63,
ATL9, ATLP-1, ATML1, AtMYB103, ATOEP16-2, ATPC1, ATPI4K ALPHA, ATPMEPCRB, ATPMEPCRC, ATPMEPCRD, ATPP2-B3, ATPXG2, ATSAC1B, ATTPPA, ATXRCC1, AUD1, AUF1, AUX1, AVA-P4, AZG1, AZG2, B120, B160, B73, BAG5,
BAG6, BAM1, BAM4, BAM5, BAM6, BAM7, BAP1, BAP2, BARD1, BARS1, BAS, BAS1, BASL, BAT5, BBX12, BBX13, BBX14, BBX15, BBX17, BBX28, BBX32, BBX9, BCAT3, BCB, BCS1,
BEE1, BEH1, BEH3, BEH4, BEL1, BETA-OHASE 1, BETA-OHASE 2, BFT, BG3, BGAL12, BGAL14, BGAL16, BGAL4, BGAL5, BGAL9, BGL2, BGLU15, BGLU17, BGLU18, BGLU19, BGLU27, BGLU34, bHLH093, BHLH100, bHLH11,
BIO1, BLH1, BLH3, BLH6, BLI, BLOS1, BMY2, BOA, BPC1, BPC5, BRC1, BRCC36A, BRG1, BRG3, BRH1, BRI1, BRL2, BRL3, BRU6, BRXL4, BSK1, BSK11, BSK3, BSL2, BSU1,
BT1, BT2, BT3, BTI3, BTS, BXL1, BXL2, bZIP42, BZIP60, bZIP68, bZIP75, BZO2H3, C/VIF1, CAD1, CAD5, CAF1a, CAM3, CAN, CAP1, CaS, CASP, CAT1, CAT2, CAT3, CAT5,
CAT7, CAX7, CB5-E, CBF2, CBSX3, CCMH, CCP2, CCR1, CCR3, CCR4, CCT1, CDEF1, CDKC;1, CDL1, CDPK1, CDS4, CEL3, CEL5, CEN2, CEP2, CER1, CER4, CER9, CESA1, CESA10,
CH1, CHAT, CHB3, CHIA, ChiC, CHLM, CHR11, CHR4, CHX14, CHX16, CHX17, CHX2, CHX20, CHX24, CHX25, CHX27, CHX6A, CIB1, CIB22, CID11, CID9, CIP1, CIP8, CIPK12, CIPK13,
CIPK16, CIPK18, CIPK19, CIPK3, CIPK4, CIPK5, CIPK7, CK1, CKB1, CKX2, CKX4, CKX5, CKX7, CLC-E, CLE12, CLE27, CLE44, CLE8, CLH1, CLH2, CLPC1, CLPP6, CLPR4, CLPS3, CLV1,
CLV3, CML37, CMPG1, CMPG2, CNGC10, CNGC14, CNGC18, CNX3, CNX5, CO, COB, COBL10, COBL5, COBL8, COL4, COL5, COPT1, COPT3, CORI3, CP1, CP12-3, CPC, CPD, CPK22, CPK24,
CPK9, CPL3, CPT, cPT6, CRC, CRF1, CRF10, CRF12, CRF3, CRF9, CRK13, CRK18, CRK19, CRK24, CRK3, CRK32, CRK34, CRK36, CRK37, CRK38, CRK40, CRK41, CRK7, CRK8, CRL,
CRR6, CRTISO, CRU2, CSA1, CSK, CSLA02, CSLB02, CSLC04, CSLC12, CSLD3, CSLD5, CSLD6, CSLE1, CSLG1, CST, CSTF77, CTF2A, CTF2B, CuAO1, CUC1, CUE1, CUL2, CUL4, CW14, CWINV5,
CXE12, CXE13, CXE17, CXE20, CXIP4, CYCA2;4, CYCD1;1, CYCD3;3, CYCH;1, CYP51G1, CYP702A4P, CYP705A1, CYP705A16, CYP705A3, CYP706A1, CYP708A1, CYP709B1, CYP709B2, CYP709B3, CYP710A1, CYP710A2, CYP71A12, CYP71A13, CYP71A21, CYP71B10,
CYP71B2, CYP71B22, CYP71B25, CYP71B33, CYP71B5, CYP735A1, CYP735A2, CYP76C2, CYP76C4, CYP77A4, CYP77A9, CYP77B1, CYP78A6, CYP78A8, CYP78A9, CYP79B2, CYP79B3, CYP79C2, CYP79F1, CYP81D1, CYP81D4, CYP81D8, CYP81F2, CYP81G1, CYP82F1,
CYP82G1, CYP83B1, CYP86A1, CYP86A2, CYP86A4, CYP86A7, CYP86A8, CYP86C2, CYP89A2, CYP94B1, CYP94B2, CYP94B3, CYP96A15, CYP96A3, CYP96A4, CYT1, CYTC-1, DAD1, DAG2, DAN1, DAYSLEEPER, DAZ3, DBP1, DCI1, DCP5-L,
DDF1, ddf2, DEAR2, DECOY, DEG13, DEG3, DEK1, DET1, DFR, DG1, DGAT3, DGD2, DGK1, DGK4, DGK6, DGL1, DGR1, DHAR3, DI21, DIC2, DIN10, DIN11, DIR5, DIS2, DiT2.2,
DJ1B, DJ1F, DLAH, DMP7, DMR6, DND1, DOF1, DOF2, DPBF2, DPE2, DPMS3, DREB19, DREB2A, DRG1, DRNL, DRP3A, DRP4B, DRP5A, DRS1, DRT100, DRT102, DSK2, DTA2, DUF7, DUO1,
DUR3, DUT1, DWA1, E1 ALPHA, E2F1, ECR1, ECT1, EDA12, EDA18, EDA36, EDA5, EDA8, EDD1, EDF3, EDR2, EER4, EFS, EGL3, EICBP.B, EIF2, EIF2 GAMMA, eIFiso4G1, EIN2, EIP9, ELC-Like,
ELF7, emb1379, EMB1873, EMB2219, EMB2279, emb2410, EMB2423, emb2444, emb2734, EMB2757, EMB2766, EMB2816, EMB3003, EMB3103, EMB3127, EMB3135, EMB3143, EMB506, EMF1, ENODL9, ENT4, EP3, EPF2, ERD15, ERD2,
ERD5, ERD6, ERF-1, ERF10, ERF104, ERF14, ERF15, ERF2, ERF38, ERF4, ERF5, ERF6, ERF7, ERL2, ERS, ESE2, ESL1, ESM1, ESP4, ETG1, ETR1, EX1, EXGT-A3, EXL2, EXL4,
EXL5, EXL6, EXO70A2, EXO70B2, EXO70D2, EXO70D3, EXO70F1, EXO70G1, EXO70H1, EXO70H4, EXP3, EXPA10, EXPA11, EXPA12, EXPA14, EXPA15, EXPA16, EXPA17, EXPA19, EXPA4, EXPA7, EXPA8, EXPA9, EXPB1, EXPB2,
EXPB3, F8H, FAD2, FAH1, FAP2, FAR6, FAS1, FBA1, FBH4, FBL17, FBW2, FER1, Fes1A, FH19, FH3, FH4, FH8, FHY1, FIB4, FIM1, FIP2, FIS1B, FKD1, FLA1, FLA11,
FLA12, FLA15, FLA17, FLA18, FLA2, FLP, FLR1, FLS1, FLS2, FLS5, FLU, FMN/FHY, FMO GS-OX1, FMO GS-OX3, FNR1, FP3, FPA, FRB1, FRO1, FRO4, FRO8, FRS1, FRS3, FRS5, FRU,
FTIP1, FTM1, FTRA1, FTRA2, FUS3, FUS9, FZL, G1, GA1, GA3OX4, GAD, GAD3, GAE1, GAE2, GAE5, GAE6, GAI, GALS1, GALS2, GAMT2, GAS41, GASA1, GASA6, GATA1, GATA12,
GATA15, GATA2, GATA4, GATA9, GATL6, GATL7, GAUT11, GAUT4, GBF4, GC5, GDPD4, GDU1, GDU4, GEK1, GGP1, GGPS2, GGT3, GH3.1, GH3.4, GH3.9, GH9B15, GH9B16, GH9B18, GH9B6, GH9C2,
GH9C3, GID1B, GIK, GIL1, GIP1, GL3, GLCAK, GLDH, GLE1, GLIP2, GLIP4, GLK2, GLR1.1, GLR1.4, GLR3.3, GLR5, GLT1, GLX1, GLYI8, GMD1, GMII, GOA, GolS1, GolS2, GolS3,
GolS7, GONST3, GONST4, GONST5, GOX1, GPAT2, GPRI1, GPX2, GR-RBP2, GRF12, GRF6, GRF7, GRF8, GRP16, GRP17, GRP19, GRP23, GRP2B, GRP9, GRV2, GRXS13, GSK1, GSL05, GSL1, GSL11,
GSO1, GSO2, GSTF9, GSTU12, GSTU24, GT18, GT72B1, GTE2, GTF2H2, GTR2, GulLO3, GulLO4, GulLO5, GUN4, GXM2, GXMT1, GYRB1, HA11, HA2, HA4, HA6, HA9, HAC4, HAE, HAI1,
HAI2, HAI3, HAM1, HAM2, HAM3, HAT3, HB-12, HB16, HB18, HB22, HB23, HB26, HB27, HB28, HB30, HB33, HB34, HB5, HB6, HBP5, HCEF1, HCF152, HCF173, HCF208, HCF243,
HCT, HDA6, HDG10, HDG4, HDG9, HEB1, HEC1, HEC2, HEC3, hemb2, HEME2, HEXO3, HGO, HHP1, HIP1, HIPP20, HIPP27, HIR2, HK2, HL, HMA3, HMG1, HMT2, HMT3, HO3,
HO4, HOL3, HOS3-1, HPR3, HRS1, HSC70-1, HSD3, HSF4, HSFA6A, HSFB2A, HSFB4, HSK, HSL1, HSL2, HSP18.2, Hsp70b, Hsp89.1, HSP90.1, HTA12, HTA7, HUB1, HVA22E, HVA22H, HVA22J, HVA22K,
HWI1, HWS, HXK2, IAA14, IAA20, IAA28, IAA29, IAA9, IAGLU, IAMT1, IAR1, IBH1, IBR3, IBS1, ICK1, ICK3, ICK5, ICK6, ICME-LIKE2, IDA, IDD1, IDD2, IDD4, IDD5, IDH-V,
IDL4, IGMT1, IGMT4, IM, IMPA-1, IMPL2, IMS1, IMS2, INDH, IPK2BETA, IPMI1, IPT1, IPT5, IPT6, IPT8, IQD16, IQD18, IQD22, IQD23, IQD25, IRE1A, IRT3, IRX12, J11, JAC1,
JAG, JAL23, JAL33, JAL34, JAZ5, JP630, JRG21, KAN2, KAT1, KAT3, KCO2, KCO6, KCS1, KCS10, KCS6, KCS9, KDTA, KEA1, KEA3, KEA5, KIN10, KING1, KLCR1, KLCR2, KNAT1,
KNAT3, KOR2, KRP6, KT1, KT5, KUF1, KUOX1, KUP10, LAC11, LAC12, LAC14, LAC16, LAC3, LAC8, LACS6, LAP5, LAP6, LAS1, LATE, LAX1, LBA1, LBD18, LBD20, LBD27, LBD37,
LBD4, LCR12, LCR5, LCR56, LCR66, LEA3, LEA4-5, LECRKA4.1, LECRKA4.3, LEJ1, LEJ2, LEP, LFR, LFY, Lhca5, LHCB5, LIF2, LNO1, LOH2, LOX3, LOX4, LOX5, LOX6, LPA1, LPA2,
LPA66, LPPbeta, LPPgamma, LPR1, LPR2, LrgB, LRL1, LRL2, LRP1, LRX2, LRX3, LSH1, LSH10, LSH2, LSH3, LSM8, LSMT-L, LTA2, LTI65, LTI78, LTO1, LUL1, LUP1, LUP5, LYK2,
LYK5, LysoPL2, MAC3B, MAC5A, MAF1, MAKR2, MAKR6, MAN1, MAP70-2, MAPKKK15, MAPKKK16, MAPKKK19, MAPKKK20, MAT3, MBD10, MBD7, MBF1A, MC9, MCM9, MDAR1, MDAR6, MDH, MDHAR, MEA, MEB1,
MEE14, MEE23, MEE26, MEE27, MEE32, MEE50, MEE62, MEE69, MEE8, MES13, MGH3, MGL, MGP3, MHX, MIF1, MIF2, MIF3, MIOX2, MIOX4, MIPS3, MIR157b, MIR163, MIR165a, MIR166a, MIR173,
MIR396b, MIR397a, MIR408, MIZ1, MKK10, MKK7, MKS1, ML1, ML5, MLO12, MLO15, MLO5, MLO9, MLP329, MLS, mMDH1, mMDH2, MNP, MO1, MORF4, MORF6, MOS2, MOS6, MOT1, MOT2,
MP, MPK17, MRB1, MRH1, MRPL11, MS2, MSI2, MSL4, MSRB3, MSRB9, mtLPD1, MTM2, MTO2, MTP11, MUM2, MUR3, MYB101, MYB109, MYB11, MYB113, MYB117, MYB12, MYB122, MYB13, MYB17,
MYB2, MYB29, MYB3, MYB30, MYB305, MYB51, MYB55, MYB56, MYB6, MYB61, MYB65, MYB66, MYB72, MYB73, MYB76, MYB77, MYB79, MYB87, MYB90, MYB92, MYB95, MYB99, MYBR1, MYC4, NAC003,
NAC028, NAC032, NAC041, NAC048, NAC057, NAC066, NAC070, NAC077, NAC099, NAC2, NAC3, NAD-ME1, NAGK, NAGS2, NAKR2, NAMT1, NANA, NAP57, NAT7, NBP35, NCED2, NCED3, NCED4, NCED5, NCED6,
NCED9, NCS1, NDB2, NDB4, NDL1, NDL3, NEK6, NET3C, NF-YB1, NF-YB5, NF-YC1, NF-YC6, NF-YC7, NF-YC8, NFS1, NFU1, NFXL1, NGA3, NHD1, NHL1, NHL25, NHL3, NHX4, NHX5, NHX6,
NIA1, NIA2, NIC2, NIC3, NIG1, NIK1, NIMIN1, NINJA, NIP1;2, NIP6;1, NIP7;1, NIT2, NOP10, NP2, NPC1, NPH3, NPH4, NPQ6, NPR1, NRAMP3, NRPB4, NRPD1A, NRPD1B, NRPD7, NRT1.1,
NRT1.6, NRT2.3, NRT2.4, NRT2.5, NRT2.7, NS2, NSP2, NSP5, NST1, NTH2, NTL, NTMC2T5.2, NTT, NTT1, NUB, NUDT21, NUDT3, NUDT4, NUDX27, NUP155, OBP1, OBP3, OBP4, OCT5, OCT6,
OFP1, OFP10, OFP12, OFP13, OFP14, OFP16, OFP17, OFP7, OGG1, OMR1, OMT1, OPCL1, OPR2, OPR3, OPT3, OPT6, ORC6, ORG1, ORP2A, ORP3B, ORP4A, ORTHL, OSB3, OTS2, OVA6,
OXS2, OZF2, OZS1, P1R3, p24beta2, P58IPK, P5CS2, PAA1, PAB3, PAB4, PAD3, PAD4, PAP1, PAP15, PAP22, PAP28, PAP29, PAP7, PAPS1, PAPS3, PARC6, PATL1, PBE1, PC1, PCK1,
PCK2, PCL1, PCN, PCS1, PD1, PDAT, PDCB4, PDE135, PDF1.4, PDK, PDLP1, PDLP3, PDLP8, PDX1.1, PEI1, PEL3, PELPK1, PEN3, PERK13, PERK14, PERK5, PERK7, PETE1, PEX11C, PFA-DSP2,
PFK5, PG1, PG2, PGDH, PGLCT, PGR7, PGSIP3, PGSIP6, PHE1, PHO1;H1, PHO2, PHOS32, PHOS34, Phox3, PHR1, PHT1;4, PHT1;5, PHT1;7, PHT1;9, PHT3;2, PHT4;5, PHYA, PHYC, PI, PI-4KBETA2,
PID, PID2, PIE1, PIL2, PIL6, PIMT1, PIN1, PIN3, PIN6, PIN7, PIP2;4, PIP2;5, PIP3, PIP5K2, PIP5K3, PIP5K6, PIPK10, PKP-ALPHA, PKS4, PKT4, PLA2A, PLAT1, PLAT2, PLAT3, PLDP1,
PLDP2, PLIM2c, PLL2, PLL4, PLL5, PLP6, PLP8, PLP9, PMAT1, PMAT2, PMD1, PMD2, PMDH1, PME1, PME3, PME31, PME61, PMI1, PMP22, PMR5, PMT2, PMT5, PMT6, PNG1, PNM1,
PNP-A, PnsB5, PnsL2, POD1, POK1, POLD3, PORA, PP2-A13, PP2-A5, PP2C52, PP2CA, PP2CG1, PPa1, PPa2, PPC2, PPCK1, PPD1, PPK1, PPR336, PPR40, PR1, PR5, PRA1.A3, PRA1.B3, PRA1.E,
PRA1.G2, PRA1.H, PRA7, PRA8, PRK1, PRK5, PRL1, PRP3, PRR5, PRS, PRXCA, PRXCB, PRXIIF, PSAD-1, PSAE-1, PSAF, PSB29, PSBO1, PSD2, PSD3, PSKR2, PSL4, PSRP4, PTAC15, PTAC16,
PTAC17, PTAC2, PTB1, PUB18, PUB19, PUB25, PUB29, PUM18, PUM20, PUM21, PUP1, PUP17, PUP4, PUR7, PXMT1, PXY, PYD1, PYD4, PYK10, PYL2, PYL3, PYL4, PYL5, PYL6, PYL7,
PyrD, QWRF2, QWRF4, RAB7B, RABA1b, RABA3, RABA4a, RABA5d, RABA5E, RABA6a, RAC6, RAD5, RAD51, RAD51C, RALF23, RALFL17, RALFL19, RALFL22, RALFL32, RALFL33, RAP2.10, RAP2.7, RAS1, RAV1, RAV2,
RBL10, RBL14, RBL2, RBL4, RCD1, RD19, RDR1, RDUF1, RDUF2, REP, REV3, RFC1, RFI2, RFNR2, RFR1, RGA1, RGE1, RGF6, RGL1, RGL2, RGL3, RGP1, RGP2, RGP5, RH36,
RH8, RHA2A, RHA3A, RHA3B, RHD2, RHS12, RHS6, RIC5, RIE1, RIN1, RING, RING1, RIP2, RK1, RK2, RK3, RKF3, RLK, RLK4, RLM1, RLP11, RLP12, RLP15, RLP20, RLP23,
RLP31, RLP32, RLP38, RLP44, RLP50, RLP52, RLP57, RLT2, RNL, RNR1, RNR2A, ROD1, ROH1, ROL5, ROPGAP3, ROPGEF1, ROPGEF6, ROPGEF9, RP1, RP2, RPA1A, RPB5D, RPK2, RPL, RPL12-A,
RPL12-C, RPL24A, RPL27AB, RPL3B, RPP13, RPP5, RPS13A, RPS15, RPS2, RPS28, RPS4, RPS9, RPT2, RPT4A, RR12, RR18, RR2, RRP41, RS3, RS31, RS31a, RSH2, RSL1, RSR4, RTFL15,
RTFL3, RTNLB3, RUG3, RUP1, RUP2, RWA1, Sadhu4-2, SAE1A, SAHH2, SARA1A, SARD1, SAUR21, SAUR36, SBE2.2, SBH1, SBP1, SBP2, SBT3.12, SBT4.13, SBTI1.1, SCAR4, SCE1, SCL8, SCO2, SCO3,
SCPL12, scpl25, SCPL34, scpl35, scpl36, scpl38, scpl40, scpl42, scpl48, SCRL16, SCRL21, SCRL22, SCRL23, SCRL25, SCRM2, SDF2, SDH2-1, SDN2, SDP1-LIKE, SDP6, SDR2, SDR3, SDR5, SDT, SEC,
SEC1A, SEC3B, SEH, SEH1H, SEOR1, SERAT2;1, SETH5, SETH6, SFH12, SGB1, SGR2, SGR4, SGR5, SGR9, SHA, SHB1, SHH1, SHN1, SHT, SHV2, SIB1, SIP1, SIP1;2, SIP1A, SIP3,
SK13, SK32, SK8, SKIP1, SKIP16, sks11, sks12, sks18, sks5, SKS6, sks8, SLAH1, SLD2, SLY2, SmD3, SMT2, SNX2a, SNX2b, SOB3, SOS2, SOS3, SPCH, SPDS2, SPHK1, SPI,
SPL4, SPL7, SPL8, SPO11-2, SPPA, SPPL2, SPPL4, SPPL5, SPT1, SQE2, SQP1, SQS2, SRC2, SRF7, SRO2, SRS7, SRX, SSI2, SSL3, SSL4, ST2A, ST2B, STIPL1, STOP1, STP1,
STP12, STP6, STY1, STY2, STY8, SUC1, SUC5, SULA, SULTR3;2, SULTR3;4, SUR1, SUT2, SUT4, SUVR2, SVL4, SVR1, SVR7, SWA1, SWEET2, SWEET7, SYP122, SYP52, SZF1, TAA1, TAF15b,
TAF6B, TAFII21, TAP38, TAP46, TAPX, TAR1, TAT7, TBL1, TBL12, TBL16, TBL2, TBL23, TBL26, TBL32, TBL34, TBL8, TCH2, TCP11, TCP14, TCP3, TCP5, TCTP, TCX2, TDP1, TEL2,
TEM1, TERT, TET12, TET14, TET15, TET7, TET9, TGA10, TGG3, TH1, TH8, THA1, THE1, THH1, THI2.1, TI1, TI2, TIC, Tic20-I, TIM17-1, TIM44-1, TIN1, TINY2, TIP, TIP4;1,
TLL1, TLP-3, TLP2, TLP5, TLP8, TLP9, TMAC2, TMM, TOC1, TOC75-III, TOM2B, TOP1BETA, TPPG, TPPJ, TPR12, TPR14, TPR2, TPR7, TPS10, TPS4, TPS7, TRFL1, TRFL6, TRFL8, TRFL9,
TRIP-1, TRM10, TRM25, TRM27, TRM3, TRM33, TRM4, TRM7, TRN1, TRP1, TRX-M4, TRX3, TRXF1, TSD2, TT12, TT5, TTA1, TTL1, TTL3, TTL4, TUB8, U1-70K, U2A', UBA1, UBC17,
UBC9, UBP14, UCL1, UCN, UCNL, UF3GT, UGD1, UGD2, UGE1, UGE5, UGT71B5, UGT71C4, UGT72E1, UGT72E2, UGT72E3, UGT73C2, UGT74B1, UGT74D1, UGT74E2, UGT76C1, UGT76E2, UGT78D1, UGT78D2, UGT78D3, UGT85A2,
UGT85A3, UGT87A2, UGT88A1, UGT89B1, UKL3, UKL5, ULP1A, ULT2, UMAMIT1, UMAMIT14, UMAMIT28, UMAMIT32, UMAMIT34, UMAMIT36, UMAMIT40, UMAMIT42, UMAMIT43-psi, UMAMIT44, UMAMIT46, UMAMIT47, UNE1, UNE10, UNE9, UPL1, UPL6,
UREG, VAD1, VAR3, VCR, VFB1, VGDH2, VIM5, VIT1, VOZ2, VPS9B, VSR6, VTC2, WAG1, WAG2, WAK3, WAKL10, WAKL6, WAT1, WAVE5, WAVH1, WAVH2, WIT2, WOX1, WOX12, WOX13,
WOX7, WOX8, WPP1, WPP3, WR3, WRI4, WRKY11, WRKY13, WRKY15, WRKY17, WRKY19, WRKY22, WRKY28, WRKY31, WRKY38, WRKY47, WRKY48, WRKY53, WRKY54, WRKY55, WRKY58, WRKY6, WRKY61, WRKY62, WRKY65,
WRKY69, WRKY72, WRKY75, WRKY8, WTF9, XCT, XERO1, XIA, XIP1, XK-2, XRCC2, XRN2, XRN3, XRN4, XSP1, XT2, XTH11, XTH20, XTH28, XTH31, XW6, XXT3, XXT5, XYL1, YAB3,
YAK1, YLS2, YLS5, YSL6, YSL7, YUC1, YUC11, YUC2, YUC3, YUC7, YUC8, YUC9, ZAT11, ZCF37, ZF2, ZF3, ZFHD1, ZFN2, ZFP3, ZFP5, ZIP1, ZIP5, ZPR1, ZW9

Transcription factor: NAC042 (AT2G43000)
